Gene list: Abnormal Kindling Response MP:0001499
Species: Mus musculus
Database: Enrichr library MGI Mammalian Phenotype Level 4 2024
Set type: genes associated with a phenotype
Resource: http://www.informatics.jax.org/

Genes (9):
Gnao1 Fgf13 Dnm1 Szt2 Slc1a3 Scn9a Ap3m2 Apoe Crem
